Blepharospasm
Homo sapiens, DisGeNET, all sources

UMLS: C0005747
Class: Disease or Syndrome

Score 0.3 or more (1):
DRD5

Score 0.1 to 0.3 (28):
THAP1 CP AARS1 ADRA2B CACNA1A CHN1 ATN1 TOR1A FGFR3 FGFR2 FTL HPCA HSPG2 MAPT SCN4A TAF1 TBP TCOF1 TWIST1 POLR1C MAFB TUBB4A ATP13A2 POLR1D ANO3
KCTD17 PANK2 COL25A1

Score below 0.1, mostly text-mined (15):
BDNF, DYT7, IFNA1, IFNA13, LRP2, SLC6A3, SYNGAP1, GNA14, CIT, ARSG, MCF2L, HS1BP3, REEP4, OPN4, NMS
